GO term: negative regulation of hippocampal neuron apoptotic process
Species: Mus musculus
Database: Gene Ontology annotations
Description: Any process that stops, prevents, or reduces the frequency, rate or extent of cell death by apoptotic process in hippocampal neurons.
Identifier: GO:0110091
Parent terms: is a negative regulation of neuron apoptotic process; is a regulation of hippocampal neuron apoptotic process
Regulates: negatively regulates hippocampal neuron apoptotic process
Aspect: biological process
Evidence codes: IEA electronic annotation; ISO sequence orthology

Genes annotated directly (4):
- Lcn2 (lipocalin 2): involved in, ISO; IEA
- Cx3cr1 (C-X3-C motif chemokine receptor 1): involved in, ISO
- Ptger2 (prostaglandin E receptor 2 (subtype EP2)): involved in, ISO; IEA
- Cx3cl1 (C-X3-C motif chemokine ligand 1): involved in, IEA; ISO
